Gene list: Adrenoleukodystrophy
Species: Homo sapiens
Database: Enrichr library GeDiPNet 2023
Set type: genes associated with a disease
Resource: http://gedipnet.bicnirrh.res.in/

Genes (19):
PEX13, IFNG, PEX14, PEX19, PEX5, PEX26, HSD17B4, ABCD1, PEX11B, PEX2, PEX6, PEX12, PIPOX, HMOX1, PEX10, SOD2, PEX3, PEX1, PEX16
